hepatocellular clear cell carcinoma
Drosophila melanogaster, Alliance of Genome Resources disease annotations

Identifier: DOID:5016
Synonyms: clear cell carcinoma of the liver cells; hepatocellular carcinoma, clear cell type
Parent terms: is a hepatocellular carcinoma
Evidence codes: IEA electronic annotation

Associated genes (1):
- Idh (Isocitrate dehydrogenase): implicated via orthology, IEA based on IDH1 (Hsa)
